# NAMODENOSON

Organism: Homo sapiens
Source: DGIdb

Targets (5):
- ADORA3 (adenosine A3 receptor): agonist; ChEMBL, DTC, GuideToPharmacology, TTD, TdgClinicalTrial
- ADORA1 (adenosine A1 receptor): agonist; GuideToPharmacology
- NFE2L2 (NFE2 like bZIP transcription factor 2): DTC
- ADORA2B (adenosine A2b receptor): agonist; GuideToPharmacology
- ADORA2A (adenosine A2a receptor): agonist; GuideToPharmacology
